Transcription factor: SP6 (Sp6 transcription factor)
Species: Homo sapiens
Database: DoRothEA, low-confidence levels D and E
Confidence scale: A (highest, curated) to E (lowest, predicted from motifs or co-expression)

Confidence E, positive mode of regulation (148):
NECTIN4, JUP, TMPRSS13, SCAMP2, SACK1G, SGPL1, RNF32, EPHB4, GNA15, MUC1, KRT19, CDC20, EDN3, ZNF185, ZNF587B, VDR, EFNA3, EPS8L2, NRAS, SACK1H, GID8, ESPL1, POP1, PTK6, SLC16A13,
SPINT1, PDZK1IP1, CRACDL, UBASH3B, ZBTB7B, LCN6, TLNRD1, ADAM15, SDC1, ASPG, MFSD2A, ZYG11A, SH3BP1, LINGO3, PKP1, ABCC3, MAPK13, CORO2A, SLC4A11, MYH14, DAGLB, COL17A1, PKP3, NUP50, SPNS2,
SLC52A3, RHBG, BAIAP2, PCDH1, LTB4R, ARF6, TTC22, PRKAB1, E2F2, CTNNBIP1, ELOVL1, TLCD1, ARHGEF5, RAPGEFL1, TRIM29, NIBAN2, OVOL1, ENDOU, IL22RA1, C1orf210, EPHA1, SDCBP2, C6orf132, LYPD3, ARHGAP27,
HAL, AP1M2, TSPAN14, RDH12, BCL10, PTPN3, RASAL1, CDK5R1, SIRT7, TMEM184A, RAB25, BSPRY, TBC1D10A, PLEKHG6, FGFR3, GALE, NKPD1, TINCR, ATG9B, SGPP2, ADGRG1, LAD1, GPRIN2, KRT80, RPS6KA1,
TGFBR2, DGAT2, HYAL2, MTA2, PRRG4, MALL, MTURN, RBM47, ID1, CLDN4, CDIN1, MCM10, TMEM86A, TMEM79, DSC2, STK17B, SACK1E, ZNF710, SMAGP, SH3PXD2B, IL1R2, CPM, F11R, PLAGL2, DEGS2,
GGT6, FUT2, CASP3, TMEM171, WWC1, IQANK1, SPHK1, INAVA, VGF, ALOXE3, GLTP, MAP3K9, CASKIN2, ST14, HMGB3, TRIM11, NECTIN1, CRYBG1, NSDHL, SDR16C5, SCNN1A, SACK1F, SEMA3F
